# CREB3L1 (cAMP responsive element binding protein 3 like 1)

Organism: Homo sapiens
Source: ChEA3 tissue library, adipose
Content: genes co-expressed with the factor in samples of this tissue

Co-expressed genes (300):
GRIN2D, EMILIN1, COL5A1, CERCAM, PRAF2, GARS1, ADM2, FN1, SERPINH1, COL1A1, BASP1, CKAP4, P3H3, PYCR1, CNN2, TRPV4, MARVELD1, SEC24D, DDAH1, QSOX1, FKBP10, TPM2, SLC6A9, LOXL1, PTK7,
COL1A2, VASN, TPM4, ALPK2, MFAP2, RPL29P19, P3H1, PDLIM7, BAX, LOX, TLCD3A, MEIS3, CNTNAP1, GLI2, PODNL1, TGFB1I1, ALDH1L2, TMEM240, NXN, FHL3, NT5DC2, ERCC2, MTHFD2, SCARF2, PDIA5,
NRSN2, P4HA2, C9orf50, POFUT2, CALU, IGF2BP2, SLC7A1, CLEC11A, P3H4, GPX8, MRC2, CHST14, MARCHF4, CLSTN1, PCOLCE, FBLIM1, TENT5B, BRSK1, CHPF2, CHAC1, KCTD17, RAI14, PLOD3, COL3A1, PRKCA,
NAT14, B3GNT9, ULBP2, GALNT10, REXO2, CMKLR2, COL6A1, SLC39A13, PTX3, FLNC, ARSJ, MAGED1, TCEAL3, ADAMTS2, CBS, TMED3, SLC35B2, LRRC42, SOX12, PLOD1, MARS1, ADAMTS7, CCDC74A, PDLIM2, PLIN3,
RAB34, KIF3C, C12orf75, CBARP, KLF16, MTX1LP, MYDGF, SEC61A1, EVA1A, SHMT2, GNB3, SH3BP4, PHETA2, SLC16A3, CARM1, TSPAN5, LOXL2, IKBIP, ULBP1, SPATC1L, VDR, MICAL2, PDLIM4, FZD2, GOLM1,
CPLANE2, RAB11FIP5, AJUBA, SYDE1, AFAP1, CDC42EP5, EFEMP2, SCRN1, NUDT11, ARID3C, DOK4, HHIPL1, ANKRD34A, MINAR1, TMEM263, LMO7, NGF, SPOCK1, SLC35A2, CCDC8, FNDC10, COL6A2, ZFP69B, ARNT2, FSCN1,
WNK4, RELL2, P4HB, PRKD1, RCN3, FKBP11, ARMCX2, OSTC, DUX4L26, TEAD3, KDELR2, DDOST, EPS8L2, GPSM1, CLIP3, MBOAT2, WDR1, NCS1, MMP14, MORN4, ITGBL1, NCDN, BGN, LRRC8E, DEPDC7,
TRAM2, PIP5K1A, ZNF668, GPR176, SLC12A8, TNFRSF12A, FAM3C2P, SLC9D1, RAB33A, ACTG1, CCNK, ENTREP3, VEGFC, MFGE8, NREP, CTPS1, HIF1A, SLC9A1, EMP3, TFG, RECK, MTHFD1L, SORCS2, TPBG, CCDC74B,
SH3GL1, HCN2, RPS6KA2, MBOAT7, SNAI2, LRP12, MCU, FAP, CDH2, ZYX, ERBB2, TOR1A, SMPD1, STT3A, IFI27L2, LAYN, PRR16, COL16A1, SERP2, EPHB3, MIF, NIBAN2, P4HA1, KCNG1, PPIC,
MGAT4B, SLC2A10, SSTR1, TICAM1, ERFE, LOC102724560, CCN2, COMT, POGLUT2, NAB2, COL5A2, CHPF, RP11-196G11.1, ASNS, S100A3, PRKCSH, PAPSS2, ITGA11, LRRC59, ACTN1, EVA1B, SRC, APCDD1L, ANTXR1, RRBP1,
EVC, DNAJC12, MNMIP1, SARDH, PCDHGA12, PPP1R18, PLXNA1, CPNE7, UBE2Z, SPEG, VKORC1, PDIA3, ITPKA, LRRC73, WASF1, PAK4, ARF4, UCK2, SSR4P1, ITGA5, CANT1, TMED9, ALDH18A1, PCDHGB5, ASPHD1,
CCN1, CALD1, CDH11, TMEM171, DAP, ELOVL4, SLC38A7, EXT1, FOXL1, ABCC1, RPS2, CFAP184, TAX1BP3, PSAT1, ZNF408, JPT1, GALNT5, TRNP1, SLC7A5, KCNK2, SPRN, GS1-44D20.1, GSDME, SRM, THY1
